Transcription factor: ZNF154 (zinc finger protein 154)
Species: Homo sapiens
Database: ChEA3 tissue library, liver
Content: genes co-expressed with the factor in samples of this tissue

Co-expressed genes (300):
ZNF550, LRP2BP, EIF2AK3, FER1L5, ZNF518A, PDPR, KHDRBS2, ZNF765, CA5B, ZNF549, RP11-252A24.2, HAPSTR1, CREB1, C2orf92, CHFR, PARGP1, ZNF813, CERS6, RBM5, CCDC180, LASP1NB, CCDC200, ZNF267, SEPTIN7P6, CSNK1G1,
BCLAF3, ZNF718, RP11-458D21.5, AC156455.2, DCP1A, CROCCP3, KIF27, STRIP1, GAN, ZNF891, TTN, MLEC, TBC1D26, ZNF969P, ATCAY, INHCAP, PDPK1, ADIPOQ, ZNF415, CD99P1, SPECC1L-ADORA2A, ASRGL1, SCN3A, HLA-L, ZNF605,
ROCK1, UHRF2P1, PDXDC1, ZNF525, CDKL5, NBEA, SLC9A7, CCDC150P1, FGF10, ZNF43, ZFP90, SMG1P6, RP3-449O17.1, ZNF137P, CTD-2666L21.1, TAOK1, HMGN2P35, RP11-15H20.8, EIF4ENIF1, LINC01347, NBPF5P, ATE1OSP, ZNF19, AC004381.8, MYLK4,
RP11-551L14.4, CHRNB2, ENPP7P4, ZNF608, GRIP2, TDH, LRRC37BP1, TRPV5, ZC3H12B, RPL23AP34, GS1-259H13.13, AC092835.2, WTIP, CASP8AP2, HSD3BP5, RP11-274B21.13, CCL27, OR2A1, PARG, AF011889.5, ENPP7P7, RP11-611O2.3, VPS11, ZNF322, FBXL22,
RP11-303G3.6, AC018804.6, AC144568.4, UBE2Q2P1, BMS1P2, RP11-848P1.9, RCN1, EDRF1, SLC30A5, NCBP3, SLC71A3P, RP11-100G15.12, BMS1P4, ZNF529, GNRHR, RP11-23J9.7, RP11-69H7.2, MRPS6, ANKRD7, RAB40A, LA16C-306E5.2, RP3-454G6.2, YTHDF3, PRIM2, ZNF705EP,
ZNF761, RP11-23J9.6, ALX3, DISC1, SCAMP1, SMURF2P1, PCBP2P1, RBBP4P2, LRRC63, API5P2, NR2E3, AC016582.2, CH17-478G19.2, C5orf67, ULK4P2, RP11-478C6.2, FAM91A1, COX7BP2, RP11-166B2.1, LRRC7, ZNF785, UBE2L2, RP11-553K23.2, TRPM5, RP11-885B4.2,
BP-2171C21.2, AC093642.5, CTD-2207L17.1, CEP164P1, LRTM3, TMEM260, RP11-382B18.5, SMG1P2, CSNK2A3, NFATC3, HSFY2, RPL13P6, RP11-343C2.9, RFPL3S, AC092798.2, RP11-574K11.31, PDE4DIPP4, ANKRD20A17P, RPSAP41, LMAN1L, XX-FW81066F1.2, FAM91A3P, RP13-210D15.4, PDZK1P1, ST3GAL1P1,
OOSP1, ZNF611, CCDC179, RP11-403I13.4, IDI2, HNRNPA1P62, AC005779.2, ANTXRLP1, RP11-157L3.6, DEFB109D, RP5-937E21.8, SPINK7, OAZ3, FAM25A, AC213203.1, CSPG4P11, RAB40AL, MUC22, CTD-2547E10.6, HNRNPA1P68, TSSK1B, EAF1, HCG22, DNM1P51, ADAM20P1,
BMS1P21, RP11-741G21.1, GPR79P, CC2D2B, ADAD2, RP11-307N16.6, AC009120.3, RP11-353N4.5, RP11-58E21.1, RP11-381O7.3, MRPL35P3, NBPF1, RP11-84A14.6, GHRL, TEX12, AC007389.1, RPL23AP87, RP11-342A23.1, AC010642.2, ASB15, RP11-343C2.7, SRGAP3, PSPC1P1, AC007228.8, RP11-206L10.8,
HMGN2P28, TMEM200C, PCBP2, ST13P5, RP11-407P15.1, PGBD4P3, RP11-212P7.1, CTD-2285G11.1, SUGT1P3, SCGB1A1, GUSBP2, RP11-403I13.9, AC025263.3, AC130709.1, LINC00674, TRIM26BP, CLCA4, RP11-15B24.3, FAM238A, FAM238B, TRPC5OS, H3P4, PPP1R2P2, HNRNPA1P7, ENPP7P1,
CLCP1, BMS1P7, GLUD1P6, ZNF383, NUS1P2, SFTA3, RP11-128B16.5, RP11-697N18.3, RPL23AP51, RP4-614O4.11, OR6M3P, IMPA1P1, CLDN34, RP11-369J21.13, RP3-465N24.5, RP11-1277A3.2, NUTM2D, RP13-33H18.1, RP11-346J10.2, ZNF705A, RP11-123K3.4, RP11-643G16.4, INSL6, IQSEC3, SUGT1P2,
ZKSCAN7, FAM90A26, CTD-2313N18.7, FAM25BP, RP11-25H11.1, RP11-98L12.2, RRN3P2, CFAP92, BEND3P3, GPATCH2L, TMF1, RP11-605P22.1, C3orf80, MIPEPP3, SUGT1P1, AC018735.1, ARMH4, AP002884.2, MED28P7, ULK4P1, ZNF345, RP11-508N22.9, RP11-295H24.3, RP11-73B2.6, PFN1P3
